Organism: Gallus gallus
Source: miEAA, miRBase Cluster precursor

microRNAs (2):
gga-mir-210a, gga-mir-210b

microRNA set: chr5 15887066 15887138
